Organism: Aspergillus nidulans FGSC A4
Source: Gene Ontology annotations
Aspect: biological process
Evidence codes: IBA biological aspect of ancestor; IEA electronic annotation

Genes annotated directly (4):
- ANIA_03681 (Fe2+/Mn2+ transporter): involved in, IEA
- ANIA_04235 (PGAP3/PER1 family protein): involved in, IEA
- ANIA_04990 (VIT1/CCC1 transporter family protein): involved in, IEA
- ANIA_05633 (uncharacterized protein): involved in, IBA

GO term: intracellular manganese ion homeostasis
A homeostatic process involved in the maintenance of a steady state level of manganese ions within a cell.
Identifier: GO:0030026
Synonyms: cellular manganese ion homeostasis
Parent terms: is a intracellular monoatomic cation homeostasis; is a manganese ion homeostasis
